Organism: Homo sapiens
Source: Enrichr library Rare Diseases AutoRIF ARCHS4 Predictions
Set type: genes associated with a disease
Resource: https://amp.pharm.mssm.edu/geneshot/

Genes (200):
AADACL2, ABCB10, ADNP, AGO2, AHSP, ALAS2, ANK1, ARHGAP42, ARHGEF12, ARL5A, BAHCC1, BMP2K, BPI, BPIFC, CA1, CABIN1, CABLES1, CAMK2D, CAMP, CAPNS2, CDK2, CEACAM8, CHD4, CLCN3, CNOT1,
CPSF2, CTNNB1, DCT, DDB1, DDI2, DDX17, DDX6, DEFA1, DEFA1B, DEFA3, DEFA4, DIP2B, DMTN, DSC1, DSC3, DSG1, DYNC1H1, E2F2, EDNRB, EIF4B, EP300, EPB42, EPOR, ERMAP, EXOC6B,
FAM53B, FECH, FEM1B, FHDC1, FKBP8, FLG, FLG2, FMN1, FOXO4, GJA1, GLRX5, GMPR, GPR143, GYPA, GYPC, HAL, HAPSTR1, HBA1, HBA2, HBB, HBD, HECTD4, HEMGN, HERC1, HERC2,
HIPK1, HMBS, HNRNPU, HUWE1, IFIT1B, IGSF3, INCENP, ITPKB, KDM3B, KEL, KIF26A, KPLCE, KRT77, LARP1, LRP6, LZTS1, MACF1, MAZ, MBOAT2, MCC, MDN1, MED13, MED13L, MGA, MIMS2,
MITF, MMP8, MSI2, MTOR, MXI1, MYH10, MYO5A, NAB1, NATD1, NF1, NR2C2, NSD1, NSD2, NUDT4, NUFIP2, NUP153, NUP205, OCA2, OR2W3, OSBP2, PADI4, PANK3, PAXBP1, PGLYRP1, PIGQ,
PIK3C2A, PMEL, POLE, PPP4R3A, PPP6R3, PRG3, PRKDC, PRRC2B, PTAR1, PTPN13, PTPRS, RAB38, RANBP10, RANBP2, RAPGEF2, RBM38, RCC2, RFLNB, RHCE, RMND5A, RNASE3, RNF169, SACS, SCAF8, SEMA6A,
SERPINB13, SFPQ, SLC24A5, SLC25A37, SLC25A39, SLC45A2, SLC4A1, SMAD4, SMG1, SORT1, SOX10, SP1, SPTA1, SPTB, SPTBN1, TAL1, TAOK1, TBC1D16, TCF20, TEKTIP1, TET3, TFAP2A, TMCC2, TMEM45A, TMPO,
TNKS, TNPO1, TOP2B, TRAK2, TRIM10, TRPM1, TRRAP, TSPO2, TYR, TYRP1, UBE2O, UBR4, UBR5, USP22, VANGL2, WDFY3, WDR26, WNK1, XPO1, XPO7, YES1, YPEL4, ZBTB44, ZMYM2, ZNF609

Gene set: Primary malignant melanoma of the cervix
